cilium-dependent cell motility
Caenorhabditis elegans, Gene Ontology annotations

Cell motility due to the motion of one or more eukaryotic cilia. A eukaryotic cilium is a specialized organelle that consists of a filiform extrusion of the cell surface. Each cilium is bounded by an extrusion of the cytoplasmic (plasma) membrane, and contains a regular longitudinal array of microtubules, anchored basally in a centriole.

Identifier: GO:0060285
Synonyms: cilium cell motility; microtubule-based flagellar cell motility
Parent terms: is a cilium or flagellum-dependent cell motility
Child terms with annotated genes: flagellated sperm motility (4); cilium movement involved in cell motility (7)
Aspect: biological process
Evidence codes: IBA biological aspect of ancestor

Genes annotated directly (1):
- efhc-1 (DM10 domain-containing protein): involved in, IBA

Further genes annotated to more specific terms (7):
- pezo-1 (Piezo-type mechanosensitive ion channel component 1)
- inpp-5K (Inositol polyphosphate 5-phosphatase)
- gasr-8 (uncharacterized protein)
- che-3 (Cytoplasmic dynein 2 heavy chain 1)
- cfap-20 (Cilia- and flagella-associated protein 20)
- dhc-3 (Dynein Heavy Chain)
- R02E12.4 (Tektin)
